Organism: Homo sapiens
Source: ChEA3 tissue library, innate immunity
Content: genes co-expressed with the factor in samples of this tissue

Co-expressed genes (300):
TTC3, MSL1, EGLN1, SCAMP1, KDM3A, ENO2, BNIP3, KIF21A, CTNND2, PPFIA2, CASK, PFN2, P4HA1, SPTBN1, FGF11, USP22, ARHGAP21, IRX1, ZIC2, RCOR2, STOX2, IRX2, ZIC1, DHX40, KAZN,
QKI, TCAF1, NADK2, GPM6B, GAB1, GOLGA2P10, KIF3A, FNBP1L, ZNF536, ARHGAP35, TRIM9, PPP1R3C, ABI2, VANGL2, TMEM178B, HTATSF1, TMEFF1, ADGRB3, NMNAT2, POU3F3, RFX4, ARFGEF3, MAP6, NAPB, TRIM2,
PIP4K2B, RBFOX2, SNAP91, TUBB2B, NUDT3, FEZ1, AGAP1, SOX11, CXADR, WNT3, MAP9, PDZRN3, NRG3, SLAIN1, TMEM132C, CNN3, LRRC7, KIF5C, CBX1, NEUROD6, RCN2, TMEM47, PAX3, CDH2, SOBP,
PAM, NREP, SDK1, KIAA0408, ALKBH5, FIBIN, SCHIP1, NOL4, GRIA3, MTURN, SOX9, PGAP4, EBF2, FAM171A1, MAPK10, RAB6B, RUNX1T1, CRISPLD1, DCX, SLC35F1, DDAH1, ELAVL2, STK39, POU4F1, SYT11,
CACHD1, B3GALNT1, NFIA, DIRAS1, GRIA4, ATRX, DLG2, LNPK, CADPS, KIF5A, NR3C2, MAP2, GNG2, EPB41L4B, CRB2, ROBO2, FBXO11, AKAP6, CASTOR3P, DZIP1, RP3-403A15.5, DPP10, LSM14A, DACH1, ZFYVE9,
SGCB, WNK3, CRMP1, HABP4, NEO1, HMGN1, SEMA6A, PNMA2, TMEM35A, CASD1, MBOAT2, NUDT11, FLRT3, HSDL1, DCLK1, ANKRD50, PGAP1, PTPRD, MORN4, NRXN1, SOX1, NAP1L1, WNT7A, NPAS3, RBFOX1,
MYH10, ELMOD1, NR2F2, SEPTIN3, ZNF711, OGA, DPYSL3, LDB2, ANK2, CD24, MAGI3, PTPN11, CACNA2D1, EN1, APP, KIAA1549L, CNTN1, PCP4L1, GRIA2, PEG3, CFDP1, PKIA, EBF3, PPFIA4, NCAM2,
JAM2, PAK3, GPM6A, RUFY3, CHL1, POU3F2, CTNNA2, SMARCC2, ST8SIA1, GRIA1, AUTS2, CLIP3, RGMB, SMARCA1, FSTL5, DCLK2, PHF21B, PRR36, RAB3C, MAGI1, ENAH, RP11-382A20.3, NCKAP1, NOVA1, NYAP1,
MEGF10, SCRN1, EFNB3, ASXL3, KIAA1549, SORBS1, NSD3, MEX3A, GPRASP1, ZIC3, AKT3, KCTD3, SLC17A6, NOS1AP, ATAD1, NDFIP1, WASF3, PCDHGB7, ST8SIA2, PDE9A, TSPAN5, KIF3C, ADGRL3, NAP1L3, MID1,
LRRN1, ZNF608, FZD3, ADGRL2, ARK2C, NSG2, ROBO1, PJA2, FHL1, TRIB2, NTM, DENND2A, KCNQ3, MN1, PCDHGB6, DYNC1LI2, SOX4, PRICKLE2, FIGN, LRP4, CSRNP3, B4GAT1, PTN, RSBN1, PRKAB2,
HLTF, PAK5, LRCH2, KCNQ2, DPYSL4, NTRK2, FAM171B, NINL, NDRG4, CNTN4, KIF26B, POU3F4, ZMYND11, SYT13, KLF7, MPP2, DLG5, CMTM4, NOVA2, ELAVL4, PCDHB2, TMOD2, ID4, CLSTN1, SHC3,
AP2B1, NFIB, RFX3, MAP1B, TOX3, KLC1, PTPN21, TENM2, CDON, NBEA, GDPD2, PCDHB10, PARD3B, PJA1, TMEM65, PRRC2B, GOLGA6L9, REEP1, ITSN1, PPP1R9A, PCDHA6, PCDH10, CLCN3, SPAST, TUB

Transcription factor: MXI1 (MAX interactor 1, dimerization protein)
